Gene set: TG(18:1(9Z)/22:2(13Z,16Z)/22:2(13Z,16Z))
Species: Homo sapiens
Database: Harmonizome dataset HMDB Metabolites of Enzymes
Link: http://www.hmdb.ca/metabolites/HMDB50111
Set type: metabolite
Association: protein-metabolite associations by manual literature curation
Measurement: association by literature curation

Genes (34):
PNPLA3, LIPC, LIPG, MGLL, CPT2, LPL, SLC27A1, DGAT1, CPT1A, LIPE, APOA1, APOE, PNLIPRP1, APOC3, APOA5, CEL, CETP, LIPF, APOB, MOGAT1, CD36, PNPLA4, CPT1B, APOA4, PLB1,
LIPA, P4HB, PNLIPRP2, MTTP, DGAT2, CES1, PNLIP, MOGAT3, MOGAT2
